# aseptate

Organism: Schizosaccharomyces pombe
Source: PomBase single-locus phenotype annotations

A physical cellular phenotype observed in the vegetative growth phase of the life cycle in which a cell does not contain a septum.

Genes whose perturbation gives this phenotype (2):
- act1 (actin): act1-32 (amino_acid_mutation, Not assayed or wild type, microscopy) PMID:10371213
- myo2 (myosin II heavy chain myo2): myo2-E1 (amino_acid_mutation, Not assayed or wild type, microscopy) PMID:37158439

Further genes annotated to more specific terms (110):
mcm5, ppc89, orc2, cdc28, ade10, mcm2, mor2, bgs1, cdc20, cdc8, arc1, ade6, orc4, cdc11, wee1, byr4, nap1, tgs1, plo1, mcm6, cdc5, rng3, chk1, cdc12, cdc17,
par1, sfh1, cdc2, orc1, cdc6, smc6, cds1, orc5, cut2, cut8, apc13, cyr1, orb6, sid1, cdc23, spb70, alp6, imp1, cdc24, tif1, hsk1, rad24, stg1, mcm7, cdc1,
cdc4, mob1, clp1, top3, ade8, dma1, cdc16, cdc18, mms1, mis4, ain1, cdc22, cdc27, cut9, nak1, sid4, nup211, pkd2, mcm4, ade4, ade7, sds21, cdt1, pob1, cdc25,
rum1, ade5, cdc45, cdc14, alp4, mcl1, cdc10, srk1, spp1, cut15, nuc2, dpb2, rng2, ubc11, dfp1, crm1, spg1, cdc7, cwf15, etd1, nda3, cut23, fim1, sid2, cdc13,
cdc15, adf1, prp12, ser1, bgs4, cdc3, rad4, pol1, mcm3, cap1

Identifier: FYPO:0000949
Synonyms: absent septum; aseptate during vegetative growth
Parent terms: is a abnormal cellular physical quality phenotype during vegetative growth
Child terms with annotated genes: elongated aseptate vegetative cell (91); secondary cell septum absent from cell during vegetative growth (1); aseptate mononucleate vegetative cell (58); inviable aseptate vegetative cell (76); binucleate aseptate vegetative cell (13); swollen elongated cell with enlarged nucleus (10); normal volume aseptate spheroid vegetative cell (1)
